# inositol 1,4,5-trisphosphate-gated calcium channel activity

Organism: Gallus gallus
Source: Gene Ontology annotations
Aspect: molecular function
Evidence codes: IBA biological aspect of ancestor; IEA electronic annotation

Enables the transmembrane transfer of a calcium ion by a channel that opens when inositol 1,4,5-trisphosphate (IP3) has been bound by the channel complex or one of its constituent parts.

Genes annotated directly (3):
- ITPR1 (inositol 1,4,5-trisphosphate receptor type 1): enables, IEA; IBA
- ITPR2 (inositol 1,4,5-trisphosphate receptor type 2): enables, IEA; IBA
- ITPR3 (inositol 1,4,5-trisphosphate receptor type 3): enables, IEA; IBA

Identifier: GO:0005220
Synonyms: inositol 1,4,5-trisphosphate-sensitive calcium-release channel activity; inositol-1,4,5-trisphosphate receptor activity; InsP3 receptor; IP3 receptor activity
Parent terms: is a intracellularly gated calcium channel activity
Child terms with annotated genes: inositol 1,4,5-trisphosphate receptor activity involved in regulation of postsynaptic cytosolic calcium levels (1)
